Organism: Homo sapiens
Source: Enrichr library TargetScan microRNA 2017
Set type: predicted targets of a microRNA
Resource: http://www.targetscan.org/

Genes (1817):
KRT85, MCC, LMO4, BTN3A3, HDAC6, STRAP, ZNF609, DMD, ZNF470, ZSCAN30, MIEF1, BCL2L13, AGMAT, FOXK2, CEACAM6, SH3BGRL2, CELF1, TNRC6B, STEAP3, NUP210, NUS1, BTRC, GPD2, NUCKS1, POU3F2,
NHS, TMEM33, CEBPG, SCD5, TM9SF3, ANKRD20A2P, ATP8B3, NOMO2, MED12L, BLOC1S2, RORA, SLK, TLCD5, SLC25A40, GORASP1, PIP5KL1, SF3A3, SRRM3, ACE2, ST3GAL5, XPO4, LGI2, ZNF655, HIP1, ZBTB41,
SYN2, FBXO22, STX6, ZBTB8B, POU2F1, CTAGE1, TPRG1, SPATA18, SUV39H2, IGDCC4, LIX1, MTMR6, CLEC4E, ATXN1L, MEF2A, TBCEL, ADPRH, BBX, GIPC3, SWAP70, RHOQ, TLDC2, FAM177B, UMPS, YIPF6,
TRDMT1, ITPR2, COMMD9, ZSWIM1, ISL2, GNG7, MAP3K13, TMEM177, CORIN, PEA15, WASHC2C, BNIP3, EPG5, BRCC3, SNX20, FAM114A2, SHROOM4, PABPC3, GCNT1, CHORDC1, CCDC186, UNKL, FAM91A1, RIMS3, DSP,
NUMBL, AIRIM, HRH4, RNF10, PODXL, NT5M, POGZ, LINC00598, STT3A, ATP2A2, DIMT1, DEF8, EMB, GTPBP10, CACNG7, SMPX, LINC02915, ADCYAP1R1, SERAC1, MET, PTPN11, GLRA2, TECPR2, GFOD1, CARNMT1,
CNTN1, ZNF436, MCF2L, PTCD1, TET3, ZBTB46, DYRK1A, CH25H, PRKCB, INSL6, TLR4, FGD6, CISD2, GUCA1A, NDUFAF6, TPRG1L, MPI, KRTAP2-2, PUS7, C10orf67, EPB41L5, SLC6A1, EGFR, ADGRF4, C1GALT1,
MFN2, ELAPOR1, MID2, JAK2, RBM4B, PDLIM5, SLC4A1, FAM219B, PGR, MTCL3, NABP1, PTPN3, LRP12, PMPCB, TMEM72, PDPR, COL4A3, LARP4, UPP2, AFF2, TUB, BCS1L, ADAMTS18, SLC10A2, MAGI2,
CXCL3, AFG2A, SAMD4A, GOLGA8B, FNDC3B, PRICKLE2, RBM8A, ERICH3, AFAP1L1, EGF, GOLGA1, SIN3A, PALLD, ANKFY1, ZFP3, DHX57, BDP1, HYCC1, DUSP7, TMEM106B, PIP4K2B, LRIT1, CDON, ADNP2, FGF12,
TTC39C, KIF1C, NIPA1, WDTC1, SREK1IP1, NAPEPLD, CCN4, RIOX2, CLCC1, ZNF81, RGR, SLC6A2, PLAAT5, TFAP2E, SMARCC1, SPN, IST1, PPFIBP1, RPE, MYEOV, KRT71, C11orf21, KASH5, TRNAU1AP, KCNE3,
CHMP5, EEA1, JKAMP, TMEM143, LIG4, UBE2E3, FBXO41, RDH10, SMIM3, SH2D2A, IGSF1, KRT1, C6orf47, LIF, DMAC1, RPL36A, CHRNG, DAG1, PHKB, PITPNA, FERMT1, C1orf216, FRG2, LNPEP, TGFBR2,
STXBP1, ERAP1, NECTIN4, DBX2, PDE6A, CACNB4, PTPN9, INO80D, ZNF175, SACM1L, SEMA3G, TOR1AIP2, TMPRSS11BNL, RIC8B, CAVIN2, KRAS, CLDN2, PCNP, PPIAL4A, NMUR1, METTL8, VSTM4, USP40, TSNAX, ACOT13,
AGXT2, CCNG2, F7, DGKB, MARCHF9, ZNF281, PRMT2, IGSF9B, SPCS3, ZNF407, FAM163A, RPAP2, FBXO32, TENT5C, ICA1L, STEAP4, PAGR1, RRAGD, HOOK3, SYT11, C6orf132, TBCB, RBSN, ZNF154, DTWD2,
BNIP2, PRKACB, TMEM179, ZFP2, TRIM33, ACVR1B, KIF1B, CREG2, ZNF805, KDM5A, SMARCC2, SEMA6D, NGLY1, LYRM4, H2AJ, KLRD1, CLHC1, SDC4, RTF1, NETO1, FKRP, AGBL4, PNPLA1, MIA3, CREBRF,
PIGM, FMN1, TRIM65, CCSER2, DVL3, PLAGL2, ZNF230, PLEKHA2, PAPLN, BCAM, FGFR1, SLC39A9, DNAJB14, SPATS2L, DMAC2, XPNPEP2, LONRF2, SETD4, ARMH3, SP100, RPL28, GTF2H5, DLAT, NOX4, PTGS2,
NAXD, RSAD2, YIPF5, INSL3, COMMD5, ADCY1, LYPD5, STS, HOXC5, MMP19, KLHL8, PEAR1, CFAP418, IGLON5, MTPN, P2RY2, SRP19, PRUNE2, OPRM1, MUC20, NFATC4, RNF180, DNAAF9, PGLYRP1, PITX1,
NUAK1, NREP, SDC1, WWC2, VAPA, PABPC5, TMEM74B, AQP1, TTC7A, NSUN5, CANX, SNX19, ASPA, DET1, SLAIN2, IL6R, UVSSA, PAFAH1B2, PABIR3, ZNF500, DAAM2, CYBRD1, NKX2-4, RHOBTB2, DHX15,
PFKFB2, FBXL20, PAG1, KCTD20, PPIAL4E, SPATA13, RAB11FIP1, TBR1, ACTR2, VASH2, TTLL4, KCNAB2, TPP1, KBTBD6, MMP25, GAS7, GOLGA8A, NBPF11, SCD, KREMEN1, CMTM4, CAMK1G, NBPF3, SCARB2, CDC50B,
GDAP2, LRRC15, CPLX2, ACOD1, CASP2, ENOX1, CPLX3, DSTYK, HS6ST1, TMEM144, CD200, GNG12, GOLGA6B, PCDH11X, TSFM, TIMP3, NBPF14, METTL16, LRPAP1, GOLGA6L9, ZNF614, CDH1, EIF2S1, RBMS1, PUM1,
BLOC1S5, LIN7C, GRM5, ZNF589, SPRY3, ANKRD20A4P, FYRD1, KRTAP5-2, C11orf58, POLD4, SAFB2, PI15, ZNF264, BCKDHB, IPMK, DNAH5, OGN, HIPK2, TTC17, PRPS1, RAB3B, DPH6, RGS7BP, KIF21B, KCNIP4,
LHFPL3, IDE, SPG7, SLITRK2, KMT2A, PTPN21, DUSP16, SEC14L3, COL4A5, TMEM170B, CLSPN, PDE3B, ZBTB6, GTPBP4, LGR4, PVR, ADRA2B, UHMK1, ANKRD12, TPCN1, BTN2A2, B3GNT9, DZIP1, LZTS1, RGS5,
METTL15, TMEM209, AKTIP, SLC35E1, KLHDC7A, GOLGA6A, RAB11FIP4, GEMIN5, HEPACAM, NCAM2, FRG2C, STAMBP, UST, DNAAF10, UBE2D4, SLC24A2, TMEM135, SLC2A2, TFRC, PPM1E, TMED7, PDE7A, RALGPS1, KIAA1143, EREG,
SHOX, KLHL42, SH3PXD2B, DNAJC21, MRPS18C, DIXDC1, PACRGL, STK33, CPM, DYNLT3, MICAL3, LRRC8E, TMEM98, SLC35E2A, IQSEC3, CENPA, CFLAR, NPTXR, ENTPD7, NLRC3, TNFRSF1B, ZNF10, UBFD1, DLG5, PSMC2,
NUBP2, DACH1, ONECUT1, LEKR1, HAUS3, PRNP, DICER1, GRIA3, TRMT9B, ATF5, PRH2, SEMA5A, MS4A7, IFIT5, FGF2, PPIA, ORAI2, CLDN11, DDX56, KRABD5, OR9Q1, PRKCA, PON1, DTX4, STOM,
PELI2, WIPF1, RGS4, CDC20B, SDHA, E2F7, PPIAL4F, ZNF562, S1PR5, TMTC3, PUM2, ZBTB33, PTX3, PXMP4, MFAP3, L2HGDH, TTC19, KLF9, IL17RD, BBS10, RIT1, DSG3, SOX13, RAP2A, KIF1A,
GABRE, MYO1H, KIF5C, ASPH, TMEM248, CLEC7A, TMEM216, ELK3, IL18R1, TRPC6, ANKRD44, CHST6, RNF157, S1PR3, ZNF674, MRM2, DRD2, SYT10, VANGL1, PLPP5, KIAA1210, CLEC4D, MANEAL, PRXL2B, ENTPD1,
PSME3, ERAL1, PLCXD1, MAP7D2, CD38, CDC40, C1RL, PDS5B, OPA3, SS18, HIF1AN, NPTX1, MAP4, MTRR, NSG2, ASB15, DYRK2, CNP, GOLGA6C, SLITRK1, NEUROD4, RABIF, ERRFI1, ZSWIM5, DHX33,
CUL4A, ZNF250, WWC3, TMBIM1, LGALSL, ATP8A2, UNC45B, HACE1, RNMT, CD1C, TSPAN4, SCIN, SGTB, CD46, PHF20L1, GIMAP1, TULP4, HHAT, RAB22A, ST6GAL2, CDK2, WASHC2A, MPLKIP, DTNA, SNX9,
B3GALNT2, MID1, FUNDC2, NEDD1, SAFB, ZNF280D, PML, DIDO1, SFRP2, ZNF420, SUSD4, FUT9, ZNF292, ZBTB38, RABGAP1, UBTD2, SEPTIN6, IMPA1, PABPN1, C5orf63, PKNOX2, MYCL, UGDH, CLYBL, ZC3H6,
LINC02909, PEX5L, TTC28, NUFIP1, GRHL2, SHISAL1, DNM3, GPR180, SLC22A5, KRTAP4-4, UBN2, CHL1, AANAT, TJP2, KIDINS220, FADS1, TCAIM, CES3, ZHX2, COG5, RHBDL3, MAGOHB, SET, NIPA2, ARHGEF12,
PGGT1B, GID4, GPATCH8, NFYA, TSPAN33, MTMR3, ANKRD52, FEN1, PTPRN2, VGLL3, CDH23, PDP1, SLC30A8, CRACD, SMURF1, CCDC93, GEN1, POLE4, ITSN1, SHPRH, GABRA6, CHRDL1, RBM41, MDM4, TAPT1,
BARX2, HIBADH, PDGFC, PEDS1-UBE2V1, PPARA, VCF1, ANKRD18A, NKAIN2, TNFRSF9, RSL1D1, DNAJC5, C20orf203, ZBTB7C, NOM1, RPRD1A, ZHX3, DIPK2A, ZFP90, SAMD12, APH1B, ERLIN2, CCDC68, SCN3B, SENP6, CUX1,
TRPM7, RIOK3, MBOAT7, TRIM4, PHLDB1, SH2B3, UBE2R2, FANCC, UBASH3B, LMNB2, ATG5, DTX3L, ACSBG1, CLEC1A, CCNJ, NUCB2, GNE, ENO4, FABP2, ZNF652, ASAP1, TM2D2, MRPL10, BCL2L2, RPS6KA3,
ZIK1, ZNF322, RCAN2, SCN1B, FEM1C, PLSCR1, SERTAD4, FBXW2, MYBL1, SORCS2, TPMT, TMEM44, CCDC18, PIMREG, S100A7A, ARHGAP31, CCDC127, HTR2C, GM2A, ZNF670, ZNF234, GNPNAT1, LOXL4, NALCN, EXOG,
COLGALT2, ATXN1, VPS13C, RAB38, TRPC3, C11orf86, GALK2, BAG5, MPC1, ZNF780A, USP22, TJP1, STYK1, ODF2, ADD3, GRIP2, SELP, ZC3H12B, RNASE11, KCTD21, SNX27, GTF3C3, CA12, PSEN1, OAS2,
VPS41, B3GNT4, CSRNP2, MYLK3, DBNDD1, NEK11, CBL, MAPK9, MCFD2, BRWD3, NXPE3, ZNF615, RHEB, MDM2, SPRYD4, ERGIC1, PAPOLB, CCDC184, C1orf198, PNPLA6, SKAP1, RCHY1, CD109, ZNF280B, KY,
SRP14, SLBP, GPR52, TMPO, KIF3C, FHIP2A, PAFAH1B1, LPGAT1, FPGT-TNNI3K, GPBP1, MPL, USP33, SLC1A2, CPT1A, CLDN18, RNF212, VHL, KLF12, SRSF12, TLK2, AQP7, KITLG, ZFAND1, PCDH11Y, ZNF490,
ISX, KCNE4, KCNV2, CYP19A1, TMT1A, CCND2, MRPL19, ZNF618, RFC2, IL2RA, SLC60A2, SORL1, FSD1L, RNF220, SMG5, ACVRL1, CELF3, DOCK10, DUSP3, MSN, GBP7, MEST, SGK1, SENP2, ATP7A,
ARL5B, NSUN7, AGO1, ANKRD34C, BCAP29, ANGPTL1, COX18, ADAM22, TBL1X, AHRR, EPS8, OAS3, ERI1, POLH, UBL3, KIAA0930, RBFOX2, ZNF148, SLC5A6, GPC4, BCAT1, TAB3, RIPK1, LZTFL1, COL13A1,
KAZN, NAMPT, CASK, CALR, SLC25A35, NDUFAF4, AK3, BCL2L15, WDFY1, IL12RB2, THAP10, TACC1, SMCR8, FAM220A, URB2, SIRAL2, ARHGEF37, PLEKHB1, RPS24, NUDT19, CHP2, ANKRD20A3P, IKZF4, RASA3, CA5B,
UBE2V1, DHCR24, UBXN2A, BACE1, GUCY1B1, TRIOBP, GINS2, MTCL1, HIC1, C9, NBPF15, SNX15, CORO1C, SLC8A1, ABCC5, BTBD3, NRIP3, UNC5C, NANOS1, ARMC1, TWSG1, DPYD, RBM11, SLC35B4, PDLIM2,
BCL2L2-PABPN1, SSH1, GPR26, ULBP2, TBC1D4, TIGAR, HOXB6, SH3TC2, SLC66A2, ZNF503, RIC3, CYB561D1, NRK, ZBTB7A, PELI1, RASGEF1B, CAB39L, GDA, DCLRE1B, BTN3A2, EPHA3, PGAP3, HNF4G, ZNF761, KATNAL1,
C9orf72, ABLIM1, NDC1, MIMS1, DCUN1D5, IPO8, UBE2L3, SKP1, KAT6B, TNFSF15, MYO5A, MEF2D, GJA3, ATXN3, ANAPC7, CD59, MMP24, ST8SIA5, KIAA0408, TOMM20, GABRA2, KANK4, KLF3, CCDC85C, CYP4F22,
CAPN6, IQCC, ZSCAN25, MLANA, ANKRD20A1, KRT82, GCC2, ALG10B, PPM1F, EVI5, ZNF527, TNNI1, LCORL, SNX6, PCMTD1, HINFP, JMJD6, ESYT2, SLC37A2, GSE1, SMC1A, SEPTIN11, GPN1, XKR8, PFN2,
FAM53B, RBM4, DNAJC10, LDB3, DTHD1, APC, GGCT, LRRC2, CIPC, ACSM5, SHISA5, RBPMS, RUNX1, FHDC1, PDK1, STUM, CTBS, NT5DC3, SPATA6, SAMD5, DNAJC18, SNX32, IPCEF1, SIX4, TTC33,
ARHGAP11A, REV3L, TRIM10, RUNDC1, CYP20A1, CEP44, POLR2D, PHLPP1, PTPN14, IRAG1, RPUSD4, CILK1, OSBP2, CBFA2T2, ABI2, SENP7, RCE1, CIT, KIAA0825, WNT5A, HSD3B7, ZMYM2, PER3, TAFAZZIN, ATP2B1,
ADAMTS17, BNC2, MACC1, PRTG, WDR72, FYCO1, VPS37A, SLTM, F11R, ZNF215, MCTP2, RALGAPB, TDRD6, AK7, GMEB2, PIN4, GATC, AGFG1, RAB27B, POU6F1, SNTB1, PTHLH, ATP5MF-PTCD1, DDIT4L, CCDC178,
RIMKLA, KPNA6, TNKS, ALKBH8, EEF2K, TPM3, LIMK2, PDGFD, LPP, MCMDC2, DNAJC30, ZBED1, DPYSL3, PLK3, DPPA3, PCARE, BORCS7, AMZ1, RPS6KA5, MAK16, MAP1B, CREB3L2, HEMK1, ZNF300, DHX35,
MAPK1, EGR2, MYO10, CD84, CREB5, MKLN1, GREB1, SGCD, AFF3, CHRNB2, MARVELD1, ZNF324B, MRPL35, ADRA1D, BDH2, S100PBP, PAPSS2, CEP68, FGL2, CYB5D1, GAB1, SIRT5, DIP2B, LYST, HEPHL1,
SDHD, ICMT, ACAP2, GSS, PIP4P2, XKR5, UBQLN4, SYT15, KCNQ3, C10orf95, ALDH5A1, SNAP29, KRTAP13-1, TSPAN14, KIF3A, TRIM74, LRRC34, GRM8, CDK6, LNPK, TAFA5, PCDH7, PCDH17, TGFA, FAM50B,
LMX1A, CCDC14, CCBE1, EBF1, NSD1, TMEM132B, FERMT2, LNX1, CBLN1, UPRT, PIK3CD, SUN2, MOCS2, ATPAF1, SLC35F6, WNK3, CFL2, RNASE4, ERBB4, NFATC3, FXN, APOOL, MRPL30, RBMS2, UBE2B,
TCAF1, GIPC1, ST3GAL1, SLC16A2, DOK3, GCC1, SF3B3, NCAM1, ESR1, NLRP3, DCUN1D1, EPN2, SLC8A2, DCP2, IQCE, SLC35D1, REEP1, PCDH15, RAD51D, STK35, PRRC2C, RBM14, ANAPC16, LRRC14, OASL,
PARD3B, NDRG2, PHF24, MLLT6, WDR7, COCH, ANGEL1, ZDHHC3, SGO1, POTEA, CDC42BPA, PPIAL4C, ZNF217, PLXNA4, USP13, IL33R, STYX, ZNF662, SLC35D4, BTLA, WASF2, CPD, SRPRB, PIK3C2B, NF1,
FGF14, KLHL6, LRRC3, SLC2A13, PDE11A, NPR1, ERC1, EMP1, MIOS, FRAS1, CAMKK2, SVIL, INHBC, PIK3R3, ZBTB4, COL4A6, SLC44A5, NMNAT2, USP32, PLEKHA8, THUMPD1, UBA7, MUC21, EHF, BTN3A1,
NUTM2D, LPIN1, CASQ2, KIAA1549, MARCHF1, NYAP2, HLA-DRB4, OR7D2, KIAA0586, SHMT1, GRM6, ALDH1L2, ARSB, KCNN3, TEFM, SYVN1, RIMS4, ZDBF2, RND3, HMGB3, ALX4, FOXL1, ADAT2, SLC5A3, NME6,
HUS1, CD44, UNK, DCAF17, ZNF697, FOXL2NB, ETNK1, RBL1, ABL2, GPKOW, PAIP2B, CSNK1D, COL21A1, PLEKHH2, GGA2, TMEM167A, SCEL, ZC3H12D, THSD4, DPH3, LGALS8, TNS3, LYSMD3, SLC7A14, AMMECR1,
EIF4E3, LINC02693, ITPRID1, PSMB2, GLG1, ACTN1, KIAA1671, CLLU1, ISY1, ZDHHC20, GABPB1, NAA40, DENND2C, HACD4, LMBR1, ZNF384, PBX1, PHYH, RNF213, GTF3C5, PAN3, ST8SIA3, LEPROT, NEGR1, PABPC1,
RFXAP, ZNF541, SH2D4B, ADGRG2, SCAMP3, STK24, KRTAP5-11, ACER3, KLF6, RAB3D, MARCHF5, NOMO1, XKRX, MTR, PHIP, SLC35A4, ZDHHC21, GOLGA6L10, SARM1, TANC1, IGF2BP2, SOX6, TIGD6, SCAI, FMO2,
EEIG2, ZNF555, B3GNT2, SLC24A4, EGFLAM, FOXN1, HNRNPA3, SMC6, HDAC4, PGPEP1, VPS36, ZNF286A, ASB1, F13A1, GALNT7, ELOVL5, PPM1B, PLA2G4C, PPP6R1, GNG2, HOXD13, LCE1B, ATG13, MPRIP, SLC6A20,
REEP5, OMD, BRF2, BNIP5, TBC1D20, ZFP30, TOX4, CDH6, ELOVL6, MOXD1, KIAA0232, LY6S-AS1, NEDD4L, CALML4, PPIL6, C4orf46, CEP162, IYD, H2AZ2, VPS35, ARPC5, GRAMD1C, TVP23C-CDRT4, MYOCD, ZNF200,
KCNMA1, SEMA3F, DNAL1, HSDL2, PXN, RFC3, NAV1, RAB18, HMX2, TSPAN7, MAN1B1, TRAM2, TOB2, SNRNP48, STAT2, ZNF286B, MIGA1, ZBTB39, KCTD10, CEP55, CCSAP, RBCK1, ATP6V1C1, RAB36, VTCN1,
GNB4, GNAO1, CERS3, GNA13, UBE2D1, TMEM132E-DT, PTGIS, SLC7A5, IL6ST, JAK1, KIF9, FAM234B, TMEM154, ASB11, CFAP68, CARD8, GMNC, PLEKHA7, JAM3, ZNF135, KMT2C, LUZP2, ZCCHC24, FAIM2, FANCM,
GOLGA6L6, VCL, PATE4, ZPBP2, VMA22, GOLGA6L1, PTPRD, ZFAND3, ST3GAL3, SBNO1, TMPRSS11A, DCAF12, MAOA, AMMECR1L, PPP2R2C, PTGER3, HAPLN1, POU2AF1, RAP2B, EPM2AIP1, TSPYL1, NPAS3, GPR132, MTURN, ERMAP,
PLEKHM3, F2RL2, C9orf85, UTP11, SERINC1, SRSF2, ARL3, STX11, HRAS, AKT3, AGPS, LAMC1, NKTR, SLC1A4, PPARGC1B, AGK, GIGYF2, C1orf21, CLCN4, GNG4, PRKAA2, TMEM123, KLHL7, THOC3, TMEM87B,
SLC38A4, ZNF627, JADE2, TTBK1, TRPM3, NUFIP2, APPBP2, C3orf70, ILDR2, PPTC7, POLE3, UBALD2, RNF170, DLGAP1, PPP1R3B, PABIR1, BBS1, PTER, SRGAP1, PLEKHA1, USP46, MIEN1, CTC1, BRWD1, NMT2,
GAPVD1, SP140, BRK1, CSMD1, ROBO2, ANKRD45, DCX, SLAIN1, MRPS14, LAPTM5, MN1, CEP63, DHX8, CD247, LIX1L, RAB3IP, NWD2, NECAB1, ZNF750, SUSD2, TRPC4AP, SPRED1, KCNG4, SLC4A7, NUP98,
GOLGA6D, CPEB3, ZNF277, NPAP1, TET2, SP140L, AIPL1, OR11A1, CDSN, NOTCH2NLA, SREBF1, PRKAG3, IMPG2, OLAH, CALN1, ALPK3, ATAD2B, FAM124B, BCL2, BICRAL, FBXL3, FGF5, EIF5, AZIN1, ASTN2,
FAM193A, SDC2, CFAP298, TET1, ERCC4, PAQR5, SMCO3, SLC26A2, GPCPD1, AAK1, C1QTNF2, LIMCH1, MAPKAP1, LRP6, TRIM9, ZNF585B, WWP2, SRGAP3, PTAR1, JCAD, CALU, MAP7D3, GAN, SSR1, CHRNA1,
SPATA8, MSANTD2, CDS2, SLC37A4, SRXN1, MLLT10, TMA16, ANKRD29, TRIM73, TMEM64, EEIG1, LRRCC1, AP1S2, STAT5B, FBXO33, IRGQ, PCGF5, CASZ1, C2CD4A, PGM2L1, SLFN5, IL15, RGS7, NFE2L2, KCNA1,
RIN3, PPIAL4D, ZDHHC7, EYA3, IGF2BP1, EDA2R, RRM2B, IL21R, PRLR, RNF168, PFAS, CLCN5, CCN1, SEMA4G, RFT1, MAML1, NMT1, RET, DSC2, C6orf120, RMND5A, ERMN, PTPRT, MBNL3, ZBTB44,
SCARA5, STRN, FBXL5, SAYSD1, SMAD7, P4HA1, ITCH, MCM8, WASF3, KSR2, PI4K2B, KANSL2, FGF1, PIRT, ZNF850, SH3BP2, ZEB2, SDAD1, KLHL28, ACP2, SSPN, PPIAL4G, SLC30A5, RUFY3, B4GALT1,
KCNC1, ANO1, GOSR1, NDFIP2, ARHGEF38, SLC36A1, LUZP1, CDS1, UBE3B, UBE2G2, PCYT1B, MGAT4A, CRHR1, COL8A2, C14orf119, CAMSAP2, SRRM1, HDGF, SORD, ZDHHC5, FOXJ3, OTUD6B, ZXDA, EFHC1, STRIP2,
LRAT, RAP2C, AP5Z1, FXR1, BCLAF1, RNF187, MAP9, CDRT4, PDK3, SPNS1, DHTKD1, ZNF223, LYPD6B, FGB, CPXM1, DCN, AASDHPPT, CASP14, LPXN, EXD2, PITPNM3, MLXIP, MON2, PRF1, XPNPEP3,
CNPY4, B4GALNT1, MTRF1L, TRAPPC10, TNS1, CHST3, SLC47A1, SLC25A43, SHANK2, NOMO3, MAPKBP1, NHLH1, SORBS1, LIN54, ZNF519, FZD3, FZD4

Gene set: hsa-miR-610
